# PD088649

Organism: Homo sapiens
Source: Probes & Drugs

Targets (4):
- CYP3A4 (cytochrome P450 family 3 subfamily A member 4): biochemical pActivity 5.62
- AURKB (aurora kinase B): biochemical pActivity 7.03
- INCENP (inner centromere protein): biochemical pActivity 7.03
- TTK (TTK protein kinase): biochemical pActivity 8.55
